geranylgeranyl diphosphate synthase activity
Xenopus laevis, Gene Ontology annotations

Catalysis of the reaction: (2E,6E)-farnesyl diphosphate + isopentenyl diphosphate = (2E,6E,10E)-geranylgeranyl diphosphate + diphosphate.

Identifier: GO:0004311
Synonyms: farnesyltranstransferase activity; geranylgeranyl pyrophosphate synthase activity; geranylgeranyl pyrophosphate synthetase activity; geranylgeranyl-diphosphate synthase activity; geranylgeranyl-PP synthetase activity
Parent terms: is a prenyl diphosphate synthase activity
Aspect: molecular function
Evidence codes: IEA electronic annotation

Genes annotated directly (2):
- ggps1.L (geranylgeranyl diphosphate synthase 1 L homeolog): enables, IEA
- ggps1.S (geranylgeranyl diphosphate synthase 1 S homeolog): enables, IEA
